Hydrocephalus
Homo sapiens, Enrichr library DisGeNET

Set type: genes associated with a disease
Resource: https://www.disgenet.org

Genes (252):
GLP1R RXYLT1 MMACHC HCCS SNX10 NANS B3GALNT2 DENND5A DLL4 CNTN5 MYMK SHOC2 CCNO BBS9 FOXC1 PLG CC2D2A NTF3 PCBD1 EOGT PPP2R5D SOX3 KLF6 PIK3R2 BMP4
CILK1 RND3 DNAI1 WASHC5 DELYQ11 KIF27 CCDC28B TCF12 THAS PPARA FRAS1 PRL AMER1 FAM20C SLC17A5 AFP NAPA B4GAT1 FZD3 FLVCR2 BLTP1 CCND2 OFD1 ADCYAP1R1 PTEN
DAG1 POMT1 DCDC2 CCDC39 ASRGL1 FUZ TBX15 TMEM67 LAMB1 CCDC85C STRADA PRKAR1A POMK HRAS LARGE1 GFAP PIK3CA GPC4 KIF1A SIN3A SMARCB1 FKTN MTM1 SOX9 CDC42
KIAA0586 DHCR7 EML1 AQP4 WNT3 CENPF POMT2 FGFR1 EBP CTNND1 CHST3 FLNA CLIC2 ARSB GMPPB B3GAT3 WDR81 B3GNT2 DOK7 CRB2 RAPSN MYH2 FAM111A GALC ULK4
OSTM1 DNAH17 KDM6A DPCD DNAH5 SEC24D MKS1 LAMC2 CEP290 PORCN CDCA8 CYP26C1 ERCC3 PEX19 HBA2 MED12 COL18A1 POMGNT2 DOCK6 TCIRG1 HMGB1 EYA1 BUB1B GPSM2 NME7
GPC3 PAX2 KMT2D E2F1 L1CAM DNAAF3 NRCAM NOTCH1 PSMG1 TNFSF11 FMR1 CHL1 DLG5 SUMF1 MAN2B1 NRAS PTCH2 AK8 CSF2 ERCC4 ARHGAP31 ERCC2 RNASEH2A SHH AQP1
ZNHIT3 RAP1B AKT3 VANGL2 CRPPA COL4A1 RECQL4 GLI2 NME5 CLCN7 ZBTB20 AP1S2 NOTCH2 FGFR3 VHL HDAC6 B4GALT1 DNAH3 TP53 COX6B1 POMGNT1 GUSB B3GLCT FTO NSD1
IDUA BMI1 ADD1 NFIA TBC1D7 PAFAH1B1 DHCR24 CCDC88C SPAG6 HYDIN TTR IFT122 CETN2 NES CNTN6 KIF7 CFAP52 VSX1 GLI3 NFIB CORO1A HYLS1 P4HB GRIP1 SF3B4
MPDZ PCM1 BRAF AK7 FREM2 RBPJ TWIST1 TMEM237 ASXL2 RMRP FGFR2 ZIC2 POR MBTPS2 RPS6KA3 GBA1 RAP1A RAD51 ENOPH1 MUSK HSPD1 E2F5 CCDC22 CEP83 CELSR2
CDKN1C TMEM216 ERF ESCO2 SUFU BOK PTCH1 NF1 PYCR1 OGDH DUSP2 PPP2R1A ARX HBA1 ERCC5 PSEN1 IDS STK36 ITGB1 RNF125 ZIC3 MBOAT7 NFIX FKRP COMMD3-BMI1
FANCB SKI
